# regulation of cilium beat frequency

Organism: Xenopus laevis
Source: Gene Ontology annotations
Aspect: biological process
Evidence codes: IMP mutant phenotype; ISS sequence or structural similarity

Any process that modulates the frequency of cilium movement, the directed, self-propelled movement of a cilium.

Genes annotated directly (3):
- cyb5d1.L (cytochrome b5 domain containing 1 L homeolog): acts upstream of or within, ISS
- cfap206.L (cilia and flagella associated protein 206 L homeolog): acts upstream of or within, IMP PMID:32376681
- cfap43.L (cilia and flagella associated protein 43 L homeolog): acts upstream of or within, IMP PMID:31884020

Further genes annotated to more specific terms (4):
camsap3.L, cfap20.S, gas2l2.L, gas2l2.S

Identifier: GO:0003356
Synonyms: regulation of microtubule-based flagellum beat frequency
Parent terms: is a regulation of cilium movement
Child terms with annotated genes: regulation of cilium beat frequency involved in ciliary motility (5)
